# 16780769-Table1

Organism: Homo sapiens
Source: Harmonizome dataset GeneSigDB Published Gene Signatures
Set type: PubMedID
Association: gene-PubMedID associations by PubMedID of publication reporting gene signature
Measurement: association by data aggregation

Genes (35):
BCL3, BEX3, CBL, CBLB, CCNG2, CDC25C, CDC27, CDK7, CDKN2D, DAPK2, DDIT3, DNASE1, DNASE1L1, E2F1, FASTK, HLA-C, IGFBP2, IGFBP4, JUN, LTA, LTB, MAP3K1, MAPK3, MAPK8, MCL1,
MNAT1, NUMA1, PLEKHG5, PPP1R15A, PSEN2, PTGS2, QSOX1, SDC1, SREBF1, TNFRSF1A

Study: PMID:16780769
Link: http://genesigdb.org/genesigdb/signaturedetail.jsp?signatureId=16780769-Table1
